posterior maxillary sensory center
Drosophila melanogaster, Alliance of Genome Resources curated wild-type expression

Region spanning the adult tritocerebrum and mandibular neuromere that contains terminals of sensory neurons that enter the brain via the anterior intermediate root of the maxillary-labial nerve and the anterior and medial roots of the pharyngeal nerve (Miyazaki and Ito, 2010). Five distinct subregions can be identified: a horn-like protrusion in the dorsolateral GNG (PMS1), a dorsal medial region (PMS2), a ventral medial region (PMS3), a zone near the entry point of the labial nerve (PMS4) and a zone ventral to PSM3 (PSM5) (Miyazaki and Ito, 2010). It arises from the larval anterior central sensory compartment (Kendroud et al., 2018).

Identifier: FBbt:00040056
Synonyms: adult ACSC; adult anterior central sensory column; PMS
Parent terms: is a adult sensory region of subesophageal zone

Genes expressed here (4):
- Gr32a (Gustatory receptor 32a): (adult stage, in situ reporter) PMID:20878781
- Gr66a (Gustatory receptor 66a): (adult stage, in situ reporter) PMID:20878781
- Gr5a (Gustatory receptor 5a): (adult stage, in situ reporter) PMID:20878781
- Gr47a (Gustatory receptor 47a): (adult stage, in situ reporter) PMID:20878781
